Relations of Homo sapiens PYGO2 in MSigDB transcription factor motif sets, through Pathway Commons

PYGO2 has its expression controlled by AR; FOXJ2; GATA1; ITGAL; LEF1.